Organism: Homo sapiens
Source: Enrichr library PFOCR Pathways 2023
Set type: genes read from a pathway figure of a published paper
Resource: https://pfocr.wikipathways.org/

Genes (22):
- HSD3B2 (hydroxy-delta-5-steroid dehydrogenase, 3 beta- and steroid delta-isomerase 2)
- DHH (desert hedgehog signaling molecule)
- CBLN4 (cerebellin 4 precursor)
- SRY (sex determining region Y)
- FGF9 (fibroblast growth factor 9)
- NOTCH3 (notch receptor 3)
- INSL3 (insulin like 3)
- PTCH1 (patched 1)
- FGFR2 (fibroblast growth factor receptor 2)
- PTGDS (prostaglandin D2 synthase)
- VNN1 (vanin 1)
- SOX8 (SRY-box transcription factor 8)
- HES1 (hes family bHLH transcription factor 1)
- AMH (anti-Mullerian hormone)
- SOX9 (SRY-box transcription factor 9)
- HSD3B1 (hydroxy-delta-5-steroid dehydrogenase, 3 beta- and steroid delta-isomerase 1)
- WT1 (WT1 transcription factor)
- CITED2 (Cbp/p300 interacting transactivator with ED-rich tail 2)
- SOX10 (SRY-box transcription factor 10)
- GATA4 (GATA binding protein 4)
- SF1 (splicing factor 1)
- WNT4 (Wnt family member 4)

Gene set: PMC3279640 F2
Study: PMC3279640
